Organism: Escherichia coli K-12
Source: Gene Ontology annotations
Aspect: molecular function
Evidence codes: EXP inferred from experiment; IBA biological aspect of ancestor; IDA direct assay; IEA electronic annotation; IMP mutant phenotype

Genes annotated directly (1):
- nadA: enables, EXP PMID:10648170; EXP PMID:15898769; IDA PMID:15967443; EXP PMID:18674537; 3 more

GO term: quinolinate synthetase A activity
Catalysis of the reaction: iminoaspartate + dihydroxy-acetone-phosphate = quinolinate + 2 H2O + phosphate.
Identifier: GO:0008987
Parent terms: is a transferase activity, transferring alkyl or aryl (other than methyl) groups
